Gene class: Skin - Sebaceous gland cells (cell type enriched in tissue)
Species: Homo sapiens
Database: Human Protein Atlas

Genes (159):
ACADM, ABCC11, TERB2, ACOT1, REEP6, ZP1, C1orf122, DDC, HGD, ACAT2, NDUFC2, CFAP107, KRT4, NSDHL, AGPAT1, AADACL4, MOGAT2, CIDEA, EMILIN3, MC5R, ACY1, CYP4F8, CUX2, FADS2, BCAT2,
PCP4L1, UBIAD1, ZNF726, SOAT1, OC90, GLRX5, SEC14L4, FDPS, CLPSL2, PECR, UPB1, LPO, ELOVL3, AXDND1, PNPLA5, KRT79, PTPRQ, FADS1, GLYATL1B, APOC1, CDKL2, CAMK2B, SLC2A14, ACOX2, ERV3-1,
AGPAT3, IYD, HLCS, FAR2, ALOX15B, CCDC172, TST, SH3TC2, TRIM55, GAL, FBP2, PDE6A, PLIN5, AWAT2, GK5, LDHD, CNDP1, HEATR4, SLC26A3, BRI3BP, DHRS9, SLC22A9, PGD, OLIG3, MYO18B,
SLC27A2, WFDC6, CHI3L1, GLDC, ROS1, TMT1B, CRAT, EBP, PNLDC1, IGHE, FASN, PEX11A, MECR, MSMO1, SPADH, AADACL3, PMVK, ACSBG1, SGK2, MGST1, MOGAT1, FITM2, MUC1, AWAT1, EXOC1L,
TMIGD2, SLC25A35, DHCR7, RDH11, ELOVL5, ACSM3, PDZK1, ADTRP, TMEM97, PXMP4, MAPK8IP2, HAO2, THRSP, HACL1, PON3, DMBX1, PEX16, SEC14L3, SLC22A31, MCF2, MEP1A, SLC30A10, SPRR4, UBE2QL1, CYP4F2,
ARR3, PLA2G7, PKLR, MMAB, TMEM91, CARD18, TF, CAPN13, PRXL2A, ACSS2, ACAD8, SLC29A4, ACSM6, FA2H, ACO1, ACSL1, SULT4A1, SEC14L6, HSD3B1, APMAP, DHRS2, SRD5A1, UGT2A1, IDH1, MVD,
RARRES1, SLC25A34, CYB5A, DGAT2L6, TGM7, PM20D1, SAMM50, OLAH, PMFBP1
